Organism: Homo sapiens
Source: DoRothEA, low-confidence levels D and E
Confidence scale: A (highest, curated) to E (lowest, predicted from motifs or co-expression)

Confidence D, positive mode of regulation (58):
- RXRG (retinoid X receptor gamma)
- INS (insulin)
- KRT19 (keratin 19)
- FGFR1 (fibroblast growth factor receptor 1)
- S100A8 (S100 calcium binding protein A8)
- PNRC1 (proline rich nuclear receptor coactivator 1)
- THBD (thrombomodulin)
- KHSRP (KH-type splicing regulatory protein)
- SLC5A5 (solute carrier family 5 member 5)
- TG (thyroglobulin)
- TPO (thyroid peroxidase)
- PCK1 (phosphoenolpyruvate carboxykinase 1)
- IL2 (interleukin 2)
- NCOA3 (nuclear receptor coactivator 3)
- HDAC1 (histone deacetylase 1)
- NCOA1 (nuclear receptor coactivator 1)
- KLF5 (KLF transcription factor 5)
- ALPP (alkaline phosphatase, placental)
- IBSP (integrin binding sialoprotein)
- CCND1 (cyclin D1)
- SFTPB (surfactant protein B)
- BCL2 (BCL2 apoptosis regulator)
- NCOR1 (nuclear receptor corepressor 1)
- POU1F1 (POU class 1 homeobox 1)
- SMARCA2 (SWI/SNF related BAF chromatin remodeling complex subunit ATPase 2)
- GSTP1 (glutathione S-transferase pi 1)
- S100A9 (S100 calcium binding protein A9)
- FBP2 (fructose-bisphosphatase 2)
- MAPK1 (mitogen-activated protein kinase 1)
- ADH5 (alcohol dehydrogenase 5 (class III), chi polypeptide)
- NOL3 (nucleolar protein 3)
- MYC (MYC proto-oncogene, bHLH transcription factor)
- FOLR2 (folate receptor beta)
- MIF (macrophage migration inhibitory factor)
- ICAM1 (intercellular adhesion molecule 1)
- CETP (cholesteryl ester transfer protein)
- PLAT (plasminogen activator, tissue type)
- CDKN1B (cyclin dependent kinase inhibitor 1B)
- JUN (Jun proto-oncogene, AP-1 transcription factor subunit)
- RPE65 (retinoid isomerohydrolase RPE65)
- EP300 (EP300 lysine acetyltransferase)
- CREBBP (CREB binding lysine acetyltransferase)
- PLAAT4 (phospholipase A and acyltransferase 4)
- PRRG1 (proline rich and Gla domain 1)
- PTGS2 (prostaglandin-endoperoxide synthase 2)
- RARG (retinoic acid receptor gamma)
- AMH (anti-Mullerian hormone)
- KRT1 (keratin 1)
- TGM1 (transglutaminase 1)
- CRABP2 (cellular retinoic acid binding protein 2)
- HOXA5 (homeobox A5)
- THPO (thrombopoietin)
- TERT (telomerase reverse transcriptase)
- PTHLH (parathyroid hormone like hormone)
- SERPINF1 (serpin family F member 1)
- NKX2-1 (NK2 homeobox 1)
- SMARCA1 (SNF2 related chromatin remodeling ATPase 1)
- CDH13 (cadherin 13)

Transcription factor: RARB (retinoic acid receptor beta)
